GO term: mannose:sodium symporter activity
Species: Bos taurus
Database: Gene Ontology annotations
Description: Enables the transfer of a solute or solutes from one side of a membrane to the other according to the reaction: D-mannose(out) + Na+(out) = D-mannose(in) + Na+(in).
Identifier: GO:0140929
Parent terms: is a carbohydrate:monoatomic cation symporter activity; is a solute:sodium symporter activity; is a mannose transmembrane transporter activity
Aspect: molecular function
Evidence codes: IBA biological aspect of ancestor; IEA electronic annotation; ISS sequence or structural similarity

Genes annotated directly (1):
- SLC5A10 (solute carrier family 5 member 10): enables, ISS; IBA; IEA
